Organism: Homo sapiens
Source: MSigDB 2026.2.Hs, GO biological process

Members (5):
LILRB4, IFNL1, IFNA2, TNFRSF21, LEF1

Gene set: GOBP_NEGATIVE_REGULATION_OF_INTERLEUKIN_5_PRODUCTION
negative regulation of interleukin-5 production
Exact source: GO:0032714
